immunodeficiency 113
Saccharomyces cerevisiae S288C, Alliance of Genome Resources disease annotations

A primary immunodeficiency disease that is characterized by recurrent infections and usually show features of autoimmunity and autoinflammation, such as hemolytic anemia, thrombocytopenia, hepatosplenomegaly, leukocytosis, neutrophilia, and elevated acute phase reactants, and that has material basis in homozygous mutation in the ARPC5 gene on chromosome 1q25.

Identifier: DOID:0051056
Synonyms: IMMUNODEFICIENCY 113 WITH AUTOIMMUNITY AND AUTOINFLAMMATION
Parent terms: is a autosomal recessive disease; is a primary immunodeficiency disease
Evidence codes: IEA electronic annotation

Associated genes (1):
- ARC15 (Arc15p): implicated via orthology, IEA based on ARPC5 (Hsa)
